NUP214 (nucleoporin 214)
Homo sapiens, GTRD 20.06

Method: at least one ChIP-seq meta-cluster of the factor in the promoter, -1000 to +100 bp from the transcription start site

Bound genes (15):
HOXA9, ITPKB, ENSG00000259003, HOXA7, HOXB4, TAP2, ENSG00000250264, AL158211.3, ENSG00000232065, ENSG00000227262, MTSS1, MIR4434, HOXB3, AC103702.1, HOXB-AS3
